Organism: Homo sapiens
Source: ChEA3 tissue library, upper GI
Content: genes co-expressed with the factor in samples of this tissue

Co-expressed genes (300):
ALOX12, KPRP, WFDC12, RP11-96C23.12, DEFB103B, ERO1A, BPIFB2, LCE3A, DEFB103A, SMR3B, SPRR3, CSTA, UPP1, CH17-262H11.1, CPA4, SPRR2B, TMPRSS11E, MYOZ1, TMPRSS11B, IL36A, FLG, LCN1, IGHJ6, CRNN, CRCT1,
MAL, DUSP5, SPRR2D, SELE, ECM1, PADI1, KLK13, ANXA1, CLDN17, MXD1, ATG9B, ZBED2, CRISP3, EMP1, SPRR2A, KRT16P3, KRT78, SPINK5, MUC20P1, KRTAP3-2, SPRR1A, CPA3, S100A14, CD207, CTSG,
SPRR1B, TGM3, PNLIPRP3, SELP, SBSN, TMPRSS11D, MUC21, OPRPN, CSTB, HOPX, AIF1L, IGKV6D-21, KRT13, IGKV1-17, LCE5A, TRBV5-1, SCEL, EPS8L1, GPR15, PLA1A, KRT4, SERPINB1, PADI3, CRABP2, IGLV3-27,
SPRR2E, IL1RN, KLK5, KLK7, KLK6, S100A8, TMEM40, YOD1, LCE3E, SESN2, DUOXA1, BHLHE40, RANBP9, CNFN, TXNP4, KLK8, TGFB1, ARK2N, CYP4F35P, DKK4, MAS1L, SCNN1B, IL38, CCNYL1, ALS2CL,
S100A16, PTGS1, NIBAN2, SERPINB13, TPM4, KIFC3, SPNS2, IGFL1, SYNPO2L, SERPINB5, RP11-1094M14.8, KLK11, PPL, ANXA2, MCL1, ANXA9, ABLIM3, A2ML1, SERPINB11, TUBB2BP1, RND3, XXBAC-BPG248L24.12, FABP5P7, ABHD5, SAMD9,
DSG1, RAB10, VAV3, IL18, IGHV3-64, TTC9, MRPS18AP1, MPZL3, RP11-486B10.4, SERPINB3, CAST, LCE3D, ANXA2P2, LNX1, ME1, AC126544.4, BMAL2, CSN3, MUC7, SFN, IL36R, RHOD, PRSS27, EPHA2, GJB6,
DDX5, PRSS22, BBOX1, ANXA8, TRBV19, TPRG1, GRHL1, RP11-626K17.5, S100A2, AC005336.4, ALDH9A1, PPIF, HLA-DOB, IGKV2-24, GJB2, EPGN, ESPL1, MROH6, SLK, BPIFB6, PABPC1, CD1A, MINK1, CD24, CHMP4B,
CRYBG1, KRT17P1, DDX3Y, LRRFIP2, S100A9, BAIAP2, IGFBP4, PSORS1C2, S100A3, IFFO2, NR1D1, PTK6, PRPS1P2, AZGP1, FGFBP1, ESRP1, GRPEL2, SQOR, GYS2, PTBP3, GBP6, MPZL2, EPS8L2, IGLV2-33, PFKFB2,
TRAV29DV5, TGFA, ELL2, PHB1P11, KLK9, RP11-144G6.13, GPR87, KLK10, KAT2B, RIOK3, RP11-73M18.2, SPHK1, AREG, DBX2, PARP9, IVL, ACTR2, RELL2, DUX4L7, AC254995.1, ACTR3, YWHAZ, SPTLC1, ARHGAP40, TPD52L2,
IGHV3-41, ADGRF4, TBC1D2, GPNMB, TRIP10, ABLIM1, LY6G6C, HCN2, RP3-468K18.6, RP3-525L6.2, JAG1, QSOX1, EYA2, NKX2-6, PLS3, DSG3, RAB7A, AC005077.14, CYSRT1, PDCL2, MXRA5Y, EHF, SEC24C, NCCRP1, LAD1,
PRDM1, CTSV, TMPRSS11A, KMT5AP1, IL13, CAPZA1, PKP1, DHRS9, SH3BP5L, NR4A1, DIAPH1, PEA15, UBC, PPP1R3C, CCDC71, KRT16, SERBP1P5, CAPNS1, GJA3, AC090958.1, KRT79, DUSP14, IL20RB, GNA15, CCDC3,
MARS2, TWF1, ALDOA, RHCG, RP11-812E19.14, KRT5, ETF1, ITCH, GPC1, UCN2, KCNJ5-AS1, ADH7, XXBAC-BPG116M5.17, PHLDA1, RP1-4G17.5, CLCA4, ENDOU, HMGA1, SLC25A43, KRT17P2, KLK4, PSKH1, PABPC1P13, RP11-642E20.5, RP11-530N7.2

Transcription factor: ZNF365 (zinc finger protein 365)
